Disease: dilated cardiomyopathy 1DD
Species: Homo sapiens
Database: Rat Genome Database disease ontology annotations
Description: A dilated cardiomyopathy that has material basis in mutation in the RBM20 gene on chromosome 10q25.
Identifier: DOID:0110447
Synonyms: CMD1DD; RBM20-related condition; RBM20-related disorders
Parent terms: is a autosomal dominant disease; is a dilated cardiomyopathy
Evidence codes: EXP inferred from experiment; IAGP association of genotype and phenotype; ISS sequence or structural similarity

Genes annotated directly (1):
- RBM20 (RNA binding motif protein 20): EXP from CTD; IAGP from ClinVar; IAGP from OMIM; 17 more
